SORAFENIB TOSYLATE
Homo sapiens, Enrichr library DGIdb Drug Targets 2024

Set type: protein targets of a drug or compound
Resource: https://dgidb.org/

Genes (20):
AR, ATXN2, BRAF, FLT1, FLT3, FLT4, GMNN, KDR, KIT, MC4R, NFE2L2, NTSR1, PAX8, PDGFRA, PDGFRB, RAF1, RET, VEGFA, VEGFB, VEGFC
